Transcription factor: TBR1 (T-box brain transcription factor 1)
Species: Homo sapiens
Database: ChEA3, GTEx co-expression library
Content: the 300 genes whose expression follows the factor's most closely across GTEx samples

Co-expressed genes (300):
KCNV1, CABP1, KCNS1, CCK, FAM81A, FAM163B, SMIM43, CBLN2, CREG2, RGS4, DLGAP1-AS4, KCNC2, OLFM1, MPPED1, CHN1, ENC1, KIF5A, MCHR2, GABBR2, HECW1, LMO4, LRFN2, RIMS3, LINGO1, C11orf87,
COL26A1, TAFA2, CAMK2A, TESPA1, PHF24, ELAVL4, TMEM132D, TAFA1, PRKAR1B, RAB6B, VSNL1, R3HDM1, AGBL4, DLGAP1, LINC00507, SYT1, NELL1, YWHAH, LINC01007, OR14I1, SULT4A1, SYN1, MIR124-2HG, SERPINI1, PTPRT,
ATRNL1, KIAA1549L, LINC01361, EIF4E1B, PTPRD-DT, ZNF365, NLK, NCALD, SOHLH1, LINC01234, ADGRA1, RORB, MGAT5B, LINC02217, KCTD16, CAMK2N1, HTR2A, RPH3A, SNCB, LRFN5, NELL2, CACNG3, MAP1A, STX1A, BHLHA9,
HAPLN4, ANKRD24, RAB3A, DPP10, VSTM2A-OT1, NRGN, SLC17A7, SLC4A10, LINC01476, PACSIN1, HTR3B, RTN3, KCNS2, GRIN2A, SYN2, FRMPD4, GAP43, LRRTM4, SLITRK1, NRG3, DLGAP2, ATXN7L3, C1orf216, AK5, BRINP2,
CLEC2L, RXFP1, OLFM3, PNMA8B, SYT13, FXYD7, LY86-AS1, ERC2, GABRA3, ATCAY, RTP1, GNG3, KIF3C, CALM3, DPF1, LINC01721, EPHX4, HCN1, KCNH3, KCNAB2, MAPK10, NPM2, SYP, SLC6A17, GRIA3,
ZDHHC22, TAGLN3, PI4KA, C1QL3, LIMK1, CDK5R1, CNTNAP2, NECAB1, FAM120A2P, C2orf80, GLRB, GDAP1L1, IDS, SV2B, CALHM1, KCNJ4, SEPTIN3, NAPB, BRSK1, PNMA3, MCF2L2, KCNIP4, CSMD1, YWHAG, BTBD8,
NEUROD6, VSTM2A, SNPH, PGM2L1, GABRG2, CTNNA2, C2CD4C, POU6F2, GABRA1, HS3ST4, MLLT11, DAGLA, PTER, FBXO41, ADCY1, WSB2, ATP6V1C1, PNMA6A, SCN3B, LINC01168, NANOS3, PAK1, CDH9, ELFN2, RIMKLA,
SVOP, C3orf80, FREM3, DGKZ, IQSEC1, NAP1L2, SCAMP5, NRCAM, DNM1, BMERB1, LINC02043, CRACDL, CAMK1G, FAIM2, DOC2A, NRSN2, MAP2K4, SGTB, HSD11B1L, EPHA5, KIF1A, SLITRK5, LINC01164, MOAP1, MYO5A,
NRSN1, NEFM, SCN1A, RNF208, AAK1, SEPTIN5, PLPPR5, CHRM1, LINC02458, LRRC4C, GNB1, GRM7, FOXG1, HTR1A, NSF, ADGRB2, MCHR1, AMPH, ATL1, PDXP, EMX1, KCNB2, NALF1, STOML1, SYN3,
NOS1AP, PNMA2, RAPGEF4, CEND1, SHANK1, MAP2, FAM217B, PFN2, STK32C, GRIN1, ITPKA, TOLLIP, BEX5, NR2F1-AS1, SMIM10L2B, SYNJ1, RTN1, LINC01793, CDK14, CHRNB2, CCDC184, UNC5A, CIT, PLEKHM2, GRIN3A,
KCNIP3, FSD1, VAMP2, RUNDC3A, CACNG7, VWC2L, KCNN1, JPH3, GRIA2, SNTG1, NRN1, NCS1, STMN1, GRM2, CAMK1D, SCG3, PGBD5, CAMKK1, PPFIA2, WDR7, ELAVL2, SYNGR3, DBNDD1, LINC01122, SYT3,
TMEM268, VSTM5, PIN1, LINC02389, SLC30A3, MAP3K10, ATP6V1H, CNTNAP5, DLG2, AGAP3, ABHD8, KCNQ3, CTXN2, LRRC4, TPPP, LINC01123, KCNH5, ZMAT4, FAM171A2, AJAP1, KCNA2, CHD5, RNF157, STMN3, LRRTM2
